# NONHSAG036742

Organism: Homo sapiens
Source: miEAA, NPInter mature

microRNAs (17):
- hsa-miR-6835-3p
- hsa-miR-340-5p
- hsa-miR-216a-3p
- hsa-miR-526b-3p
- hsa-miR-3681-3p
- hsa-miR-19b-1-5p
- hsa-miR-106b-3p
- hsa-miR-182-3p
- hsa-miR-96-5p
- hsa-miR-519d-3p
- hsa-miR-1271-3p
- hsa-miR-454-3p
- hsa-miR-93-3p
- hsa-miR-301a-3p
- hsa-miR-20b-3p
- hsa-miR-106a-3p
- hsa-miR-140-3p
